# atf4

Organism: Homo sapiens
Source: Harmonizome dataset GeneRIF Biological Term Annotations
Set type: biological term
Association: gene-biological term associations from literature-supported statements describing functions of genes
Measurement: association by literature curation

activating transcription factor 4. This gene encodes a transcription factor that was originally identified as a widely expressed mammalian DNA binding protein that could bind a tax-responsive enhancer element in the LTR of HTLV-1. The encoded protein was also isolated and characterized as the cAMP-response element binding protein 2 (CREB-2). The protein encoded by this gene belongs to a family of DNA-binding proteins that includes the AP-1 family of transcription factors, cAMP-response element binding proteins (CREBs) and CREB-like proteins. These transcription factors share a leucine zipper region that is involved in protein-protein interactions, located C-terminal to a stretch of basic amino acids that functions as a DNA binding domain. Two alternative transcripts encoding the same protein have been described. Two pseudogenes are located on the X chromosome at q28 in a region containing a large inverted duplication. [provided by RefSeq, Sep 2011] (NCBI Entrez Gene Database, 468)

Genes (69):
- TXNIP (thioredoxin interacting protein)
- VCAM1 (vascular cell adhesion molecule 1)
- XBP1 (X-box binding protein 1)
- EP300 (EP300 lysine acetyltransferase)
- NFE2L2 (NFE2 like bZIP transcription factor 2)
- TRIB3 (tribbles pseudokinase 3)
- ULK1 (unc-51 like autophagy activating kinase 1)
- PTGS2 (prostaglandin-endoperoxide synthase 2)
- ATF5 (activating transcription factor 5)
- SLC38A2 (solute carrier family 38 member 2)
- EPO (erythropoietin)
- EGLN3 (egl-9 family hypoxia inducible factor 3)
- IGFBP1 (insulin like growth factor binding protein 1)
- STAT3 (signal transducer and activator of transcription 3)
- DISC1 (DISC1 scaffold protein)
- NUPR1 (nuclear protein 1, transcriptional regulator)
- CEBPB (CCAAT enhancer binding protein beta)
- CEBPA (CCAAT enhancer binding protein alpha)
- POLR2C (RNA polymerase II subunit C)
- BTRC (beta-transducin repeat containing E3 ubiquitin protein ligase)
- SLC7A5 (solute carrier family 7 member 5)
- NACA (nascent polypeptide associated complex subunit alpha)
- MYCN (MYCN proto-oncogene, bHLH transcription factor)
- EIF2S1 (eukaryotic translation initiation factor 2 subunit alpha)
- SLC7A6 (solute carrier family 7 member 6)
- APOE (apolipoprotein E)
- NDC80 (NDC80 kinetochore complex component)
- IGF1 (insulin like growth factor 1)
- HRK (harakiri, BCL2 interacting protein)
- CREBBP (CREB binding lysine acetyltransferase)
- SIRT1 (sirtuin 1)
- BGLAP (bone gamma-carboxyglutamate protein)
- MIR663A (microRNA 663a)
- EIF2A (eukaryotic translation initiation factor 2A)
- PRKDC (protein kinase, DNA-activated, catalytic subunit)
- EGLN2 (egl-9 family hypoxia inducible factor 2)
- ATF2 (activating transcription factor 2)
- CENPF (centromere protein F)
- VEGFA (vascular endothelial growth factor A)
- RUNX2 (RUNX family transcription factor 2)
- MTOR (mechanistic target of rapamycin kinase)
- F7 (coagulation factor VII)
- CEBPE (CCAAT enhancer binding protein epsilon)
- CREB1 (cAMP responsive element binding protein 1)
- GPT2 (glutamic--pyruvic transaminase 2)
- FGF21 (fibroblast growth factor 21)
- MAPK14 (mitogen-activated protein kinase 14)
- ROCK1 (Rho associated coiled-coil containing protein kinase 1)
- ATF4 (activating transcription factor 4)
- AR (androgen receptor)
- EIF1AX (eukaryotic translation initiation factor 1A X-linked)
- HDAC4 (histone deacetylase 4)
- TLR4 (toll like receptor 4)
- SLC1A5 (solute carrier family 1 member 5)
- ATF3 (activating transcription factor 3)
- AHR (aryl hydrocarbon receptor)
- DDIT3 (DNA damage inducible transcript 3)
- ASNS (asparagine synthetase (glutamine-hydrolyzing))
- DDIT4 (DNA damage inducible transcript 4)
- EIF2AK3 (eukaryotic translation initiation factor 2 alpha kinase 3)
- ELAVL1 (ELAV like RNA binding protein 1)
- CSNK2A1 (casein kinase 2 alpha 1)
- TXLNG (taxilin gamma)
- ATF6 (activating transcription factor 6)
- RPL41 (ribosomal protein L41)
- SLC7A11 (solute carrier family 7 member 11)
- CEP290 (centrosomal protein 290)
- TFAP4 (transcription factor AP-4)
- EIF2AK4 (eukaryotic translation initiation factor 2 alpha kinase 4)
